Organism: Mus musculus
Source: Rat Genome Database disease ontology annotations
Evidence codes: IDA direct assay; IEP expression pattern; IMP mutant phenotype; ISO sequence orthology

Genes annotated directly (52):
- Agt (angiotensinogen): ISO PMID:21282555; ISO PMID:7550093
- Agtr1a (angiotensin II receptor, type 1a): ISO PMID:21282555
- Bax (BCL2-associated X protein): ISO PMID:12234300
- Bcl2 (B cell leukemia/lymphoma 2): ISO PMID:12234300
- Ccl17 (C-C motif chemokine ligand 17): ISO PMID:20071465
- Ccl2 (C-C motif chemokine ligand 2): ISO PMID:17898087; ISO PMID:21894146 | treatment, ISO PMID:20071465
- Ccl22 (C-C motif chemokine ligand 22): treatment, ISO PMID:12651599
- Ccl4 (C-C motif chemokine ligand 4): ISO PMID:17898087
- Ccl5 (C-C motif chemokine ligand 5): ISO PMID:17898087
- Cd274 (CD274 antigen): treatment, IMP PMID:21965585
- Cd40 (CD40 antigen): IMP PMID:15210767
- Cd40lg (CD40 ligand): ISO PMID:15458437
- Cd80 (CD80 antigen): ISO PMID:10712436
- Cfb (complement factor B): IMP PMID:22492944
- Clu (clusterin): ISO PMID:23791361
- Csf1 (colony stimulating factor 1 (macrophage)): treatment, ISO PMID:19242505
- Csf1r (colony stimulating factor 1 receptor): ameliorates, ISO PMID:21519331 | treatment, ISO PMID:19242505
- Ctla4 (cytotoxic T-lymphocyte-associated protein 4): IMP PMID:10712436; ISO PMID:10712436 | treatment, ISO PMID:8206086
- Cx3cl1 (C-X3-C motif chemokine ligand 1): ISO PMID:19590241
- Cx3cr1 (C-X3-C motif chemokine receptor 1): ISO PMID:19590241
- Cxcl12 (C-X-C motif chemokine ligand 12): ISO PMID:17557270
- Dusp1 (dual specificity phosphatase 1): ISO PMID:8587253
- Fcgr4 (Fc receptor, IgG, low affinity IV): ISO PMID:19946017
- Gp6 (glycoprotein 6 platelet): IMP PMID:20651232
- H2-Eb1 (histocompatibility 2, class II antigen E beta): susceptibility, ISO PMID:21569485
- Il10 (interleukin 10): treatment, ISO PMID:23826305
- Il17a (interleukin 17A): treatment, ISO PMID:23826305
- Il18 (interleukin 18): IMP PMID:22046355
- Il1b (interleukin 1 beta): IEP PMID:22046355; ISO PMID:9198037
- Il1rn (interleukin 1 receptor antagonist): ISO PMID:20071465
- Il4 (interleukin 4): ISO PMID:17898087; ISO PMID:9350645
- Itga4 (integrin alpha 4): treatment, ISO PMID:7679412; ISO PMID:9032136
- Mapk14 (mitogen-activated protein kinase 14): ISO PMID:21894146
- Mapk8 (mitogen-activated protein kinase 8): ISO PMID:21894146
- Mif (macrophage migration inhibitory factor (glycosylation-inhibiting factor)): ISO PMID:10780884
- Mmp12 (matrix metallopeptidase 12): ISO PMID:21894146
- Mmp14 (matrix metallopeptidase 14 (membrane-inserted)): ISO PMID:10878552
- Nos2 (nitric oxide synthase 2, inducible): ISO PMID:21894146
- Nppb (natriuretic peptide type B): IDA PMID:11729234
- Pdcd1 (programmed cell death 1): treatment, ISO PMID:21965585
- Pf4 (platelet factor 4): treatment, ISO PMID:7573480
- Ppara (peroxisome proliferator activated receptor alpha): IDA PMID:17888025
- Ptk2b (PTK2 protein tyrosine kinase 2 beta): ISO PMID:11774117
- Rapgef1 (Rap guanine nucleotide exchange factor (GEF) 1): ISO PMID:18784646
- Selp (selectin, platelet): ISO PMID:21894146
- Slc34a1 (solute carrier family 34 (sodium phosphate), member 1): IEP PMID:19193726
- Slit2 (slit guidance ligand 2): ISO PMID:15215188
- Spp1 (secreted phosphoprotein 1): IEP PMID:20504883
- Syk (spleen tyrosine kinase): ISO PMID:21894146
- Tnf (tumor necrosis factor): ISO PMID:21894146
- Vcam1 (vascular cell adhesion molecule 1): IEP PMID:23460853
- Xcl1 (chemokine (C motif) ligand 1): ISO PMID:9717977

Shown not to apply (1):
- Fcgr4 : no association, ISO PMID:19640933

Disease: anti-basement membrane glomerulonephritis
A Goodpasture syndrome that is characterized by damage to only kidney capillaries.
Identifier: DOID:4780
Synonyms: anti-GBM glomerulonephritis; anti-GBM nephritis; anti-glomerular basement membrane glomerulonephritis
Parent terms: is a glomerulonephritis; is a Goodpasture syndrome
